Organism: Homo sapiens
Source: ChEA3 tissue library, lung
Content: genes co-expressed with the factor in samples of this tissue

Co-expressed genes (300):
AP5Z1, GRM5, CROCCP2, CHEK2, SLC71A3P, XRCC2, PUS1, IQCC, TMEM52B, POLR1HASP, MBLAC1, CARS1, LRRC37A11P, MATN1, LINC00680, ZNF786, RP11-308D16.2, LRRC7, MED9, RPS6KB2, SURF6, VMA12, TPBGL, ATCAY, FER1L5,
GTF2IP13, TBC1D3B, SPATA33, ZNF707, ANKRD30BP2, RNF126, SPNS1, RP11-381O7.3, MICB, NOC4L, TMEM102, GPATCH3, RP3-449O17.1, RP11-504P24.3, HERC2P4, FBXO24, ZNF169, ZC3H10, ESRRAP2, NAA60, ABCB8, RRP1, RP11-153M7.3, HLA-L, LRTM3,
ANKRD20A3P, NBPF1, MOCS3, RP11-291L22.9, TPCN2, SSPOP, TBC1D29P, ATP6AP1L, DBF4B, CGAS, ARHGEF39, MISFA, RHBDF2, NANOG, NOL12, SFXN5, PIGL, MYOM3, ARMC5, RRP7BP, RPL3L, ALDH1L1, CCDC150, PRR19, BRD3OS,
FAM90A2P, RP11-17M15.2, DPY19L2P2, CTD-3088G3.8, RP11-192H23.4, FAM90A12, TMEM132B, CRYBB2P1, CDH8, RP5-862P8.3, MS4A4E, RXYLT1, OR4A14P, CHMP1B2P, WDR97, UTS2B, TSLIG3C, CFAP92, RP11-166B2.1, CCDC142, CMSS1, IGHMBP2, CHRFAM7A, DOHH, RGSL1,
GRAMD4P7, FAM86HP, OGFOD2, CHP2, GLUD1P3, ARMH4, CES3, BCL7C, HGS, RP11-402K9.1, ACTR3B, SIGLEC10, FAM231D, SPC25, SHQ1, ANKLE1, L2HGDH, AC156455.2, MTO1, GRIN2B, GSG1, C1orf159, REEP4, RP11-74M13.4, RDH16,
MORN1, AFG3L1P, DUX4L26, BBS5, PYY2, FAM120C, CT476828.20, AC009299.4, ZNF773, PRR7, SNRPCP3, CCDC157, ZNF19, UGGT2, GLIPR1L2, KRTAP5-11, OR11A1, RP11-307A17.2, SLC38A9, CT476828.21, CT476828.5, STRIP1, GTF2IP12, LTO1, FAM47E,
AC068279.3, KCNK15, RP11-10O17.1, C4orf50, ZNF250, MYH7, MUC22, KCNN2, ZYG11A, DDN, ZFP64, EYS, RNASE10, C10orf143, RP11-145E5.5, A1BG, FAM90A24, REDIC1, METTL21A, TEDC1, FAM86FP, DLGAP2, NADSYN1, TBC1D26, SLC6A17,
RP11-849H4.2, DNM1P51, KCTD13, IGFL4, FAM153B, FOXD4L5, TPTE2P2, ANKRD20A8P, KNG1, RP3-454G6.2, TRMU, COG8, FAM27E3, DGCR5, METTL6, TAT, HRG, ZNF785, RP5-1063M23.3, RAD51D, FAM86B3P, RP1L1, VPS33A, SLC7A5P1, INSL6,
TPO, DGAT2, ABCC11, KCNJ14, LDHAL6CP, TCP10L3, LRRTM4, HERC2P5, FLG, SLC68A1, ASRGL1, HERC2P8, MTUS2, EFCAB3, ERICH6, DUX4L19, PLEKHN1, ASB3, RP11-407P15.1, AC010980.2, CCDC148, GYG2P1, MTG2, RP11-81A22.5, C12orf60,
RP11-111F5.5, MTRFR, KCNB1, STOML1, ACTL10, TMEM191C, RPL23AP87, ZBTB45, MECR, FBXL6, SKINT1L, AC008132.13, ACSM2A, GADL1, FAM186A, SLC27A1, E4F1, GXYLT1P4, SAPCD1, CENPBD1P, ALG11, ST3GAL1P1, ZNF839, OPRM1, CECR7,
DNTTIP2, CTC-281F24.3, GAPDH, RP11-726G1.1, TMEM182, MGAT4C, C19orf25, ACYP2, METTL2B, CYP2E1, XKR9, ORC6, TOP3B, REXO1L1P, PATE4, MCRIP2, AC008072.1, RRP7A, DHX37, PCDHA4, NQO2, RP11-15B24.5, RELT, SCN10A, ZNF230,
WDR62, AL023806.1, C15orf40, HTN1, KLHL33, AC092835.2, MCF2L2, RAB6C-AS1, RP11-169L17.3, USP17L11, ARHGAP22, WRAP53, ZNRF2P2, TCAF2, FIRRM, TBC1D32, CDC27P1, CR848007.2, CYB5R4, C4orf36, CCDC200, GNRHR2, MEI4, GOLGA8F, SULT1C5P

Transcription factor: ZNF341 (zinc finger protein 341)
